GO term: ribonuclease III activity
Species: Xenopus laevis
Database: Gene Ontology annotations
Description: Catalysis of the endonucleolytic cleavage of RNA with 5'-phosphomonoesters and 3'-OH termini; makes two staggered cuts in both strands of dsRNA, leaving a 3' overhang of 2 nt.
Identifier: GO:0004525
Parent terms: is a RNA endonuclease activity producing 5'-phosphomonoesters, hydrolytic mechanism; is a double-stranded RNA-specific ribonuclease activity
Aspect: molecular function
Evidence codes: IEA electronic annotation

Genes annotated directly: enables, IEA (4):
- mrpl44.S (mitochondrial ribosomal protein L44 S homeolog)
- dicer1.L (dicer 1, ribonuclease III L homeolog)
- dicer1.S (dicer 1, ribonuclease III S homeolog)
- drosha.L (drosha ribonuclease type III L homeolog)
